ectodermal dysplasia 10A
Rattus norvegicus, Rat Genome Database disease ontology annotations

A hypohidrotic ectodermal dysplasia that has material basis in heterozygous mutation in the EDAR gene on chromosome 2q13.

Identifier: DOID:0111663
Synonyms: anhidrotic ectodermal dysplasia 3; autosomal dominant ectodermal dysplasia-10A; autosomal dominant ectodermal dysplasia 10A, hypohidrotic/hair/tooth type; AUTOSOMAL DOMINANT HYPOHIDROTIC ECTODERMAL DYSPLASIA; AUTOSOMAL DOMINANT HYPOHIDROTIC ECTODERMAL DYSPLASIA SYNDROME; ECTD10A
Parent terms: is a autosomal dominant disease; is a hypohidrotic ectodermal dysplasia
Evidence codes: ISO sequence orthology

Genes annotated directly (2):
- Edar (ectodysplasin-A receptor): ISO from CTD; ISO from OMIM; ISO PMID:10431241
- Edaradd (EDAR associated via death domain): ISO from CTD; ISO from ClinVar PMID:20222921
